Gene list: Carfilzomib BOSS
Species: Homo sapiens
Database: Enrichr library DSigDB
Set type: genes related to a drug: targets, kinase assay hits, perturbation signatures and literature links
Resource: http://tanlab.ucdenver.edu/DSigDB/DSigDBv1.0/

Genes (30):
- AR (androgen receptor)
- BCL2 (BCL2 apoptosis regulator)
- CDT1 (chromatin licensing and DNA replication factor 1)
- CTRL (chymotrypsin like)
- CYP19A1 (cytochrome P450 family 19 subfamily A member 1)
- ESR1 (estrogen receptor 1)
- HSPB1 (heat shock protein family B (small) member 1)
- NFE2L2 (NFE2 like bZIP transcription factor 2)
- PARP2 (poly(ADP-ribose) polymerase 2)
- PSMA1 (proteasome 20S subunit alpha 1)
- PSMA2 (proteasome 20S subunit alpha 2)
- PSMA3 (proteasome 20S subunit alpha 3)
- PSMA4 (proteasome 20S subunit alpha 4)
- PSMA5 (proteasome 20S subunit alpha 5)
- PSMA6 (proteasome 20S subunit alpha 6)
- PSMA7 (proteasome 20S subunit alpha 7)
- PSMA8 (proteasome 20S subunit alpha 8)
- PSMB1 (proteasome 20S subunit beta 1)
- PSMB10 (proteasome 20S subunit beta 10)
- PSMB11 (proteasome subunit beta 11)
- PSMB2 (proteasome 20S subunit beta 2)
- PSMB3 (proteasome 20S subunit beta 3)
- PSMB4 (proteasome 20S subunit beta 4)
- PSMB5 (proteasome 20S subunit beta 5)
- PSMB6 (proteasome 20S subunit beta 6)
- PSMB7 (proteasome 20S subunit beta 7)
- PSMB8 (proteasome 20S subunit beta 8)
- PSMB9 (proteasome 20S subunit beta 9)
- TDP1 (tyrosyl-DNA phosphodiesterase 1)
- VDR (vitamin D receptor)
